NEDD8 transferase activity
Xenopus tropicalis, Gene Ontology annotations

Catalysis of the transfer of NEDD8 from one protein to another via the reaction X-NEDD8 + Y = Y-NEDD8 + X, where both X-NEDD8 and Y-NEDD8 are covalent linkages.

Identifier: GO:0019788
Parent terms: is a ubiquitin-like protein transferase activity
Child terms with annotated genes: NEDD8 conjugating enzyme activity (2); NEDD8 ligase activity (2)
Aspect: molecular function
Evidence codes: IEA electronic annotation; ISS sequence or structural similarity

Genes annotated directly (2):
- ube2f (ubiquitin conjugating enzyme E2F (putative)): enables, IEA
- ube2m (ubiquitin conjugating enzyme E2M): enables, ISS

Further genes annotated to more specific terms (2):
rbx1, rnf7
